# protein urmylation

Organism: Sus scrofa
Source: Gene Ontology annotations
Aspect: biological process
Evidence codes: IBA biological aspect of ancestor; IEA electronic annotation

Covalent attachment of the ubiquitin-like protein URM1 to another protein.

Genes annotated directly (4):
- CTU1 (cytosolic thiouridylase subunit 1): involved in, IEA
- CTU2 (cytosolic thiouridylase subunit 2): involved in, IEA
- MOCS3 (molybdenum cofactor synthesis 3): involved in, IBA
- URM1 (ubiquitin related modifier 1): involved in, IBA; IEA

Identifier: GO:0032447
Parent terms: is a protein modification by small protein conjugation
